Organism: Mus musculus
Source: Alliance of Genome Resources disease annotations
Evidence codes: IEA electronic annotation

Associated genes (1):
- Cdkn1a (cyclin dependent kinase inhibitor 1A): marker via orthology, IEA based on CDKN1A (Hsa)

Disease: maxillary sinus squamous cell carcinoma
A squamous cell carcinoma that is located in the maxillary sinus.
Identifier: DOID:7910
Synonyms: epidermoid carcinoma of the maxillofacial sinus
Parent terms: is a maxillary sinus cancer; is a squamous cell carcinoma
